# mannose to fructose-6-phosphate catabolic process

Organism: Drosophila melanogaster
Source: Gene Ontology annotations
Aspect: biological process
Evidence codes: ISS sequence or structural similarity

The chemical reactions and pathways in which mannose, the aldohexose manno-hexose, is converted to fructose-6-phosphate.

Genes annotated directly (1):
- Mpi (Mannose phosphate isomerase): involved in, ISS

Identifier: GO:0061611
Synonyms: mannose metabolism to fructose-6-phosphate
Parent terms: is a fructose 6-phosphate metabolic process; is a mannose catabolic process
